Organism: Homo sapiens
Source: Harmonizome dataset GO Cellular Component Annotations 2025
Set type: cellular component
Association: gene-cellular component associations from curated gene annotations
Measurement: association by literature curation

Genes (15):
COLEC11, HTRA2, CASP2, MBL2, FCN2, PIDD1, FCN1, THBD, FCN3, CRADD, COLEC10, PLAU, CASP9, CFH, PLAUR

Gene list: endopeptidase complex
Link: http://amigo.geneontology.org/amigo/term/GO:1905369
